Organism: Mus musculus
Source: miEAA, GO Annotations indirect mature

microRNAs (2):
mmu-miR-188-3p, mmu-miR-362-5p

microRNA set: ketone catabolic process (GO:0042182)
